GO term: histone H3K4me/H3K4me2/H3K4me3 demethylase activity
Species: Nakaseomyces glabratus CBS 138
Database: Gene Ontology annotations
Description: Catalysis of the removal of a methyl group from a tri, a di or a monomethyl-lysine residue at position 4 of the histone H3 protein. This is a dioxygenase reaction that is dependent on Fe(II) and 2-oxoglutarate.
Identifier: GO:0034647
Synonyms: histone demethylase activity (H3-K4-me3 specific); histone demethylase activity (H3-trimethyl-K4 specific); histone H3-tri/di/monomethyl-lysine-4 demethylase activity
Parent terms: is a 2-oxoglutarate-dependent dioxygenase activity; is a histone H3K4 demethylase activity
Aspect: molecular function
Evidence codes: IEA electronic annotation

Genes annotated directly (1):
- CAGL0H00528g: enables, IEA
